Relations of Homo sapiens WASL in MSigDB transcription factor motif sets, through Pathway Commons

WASL has its expression controlled by GFI1; ONECUT1; PAX4; SOX5; SP1; SRY; TCF3; YY1.